microRNA set: positive regulation of type B pancreatic cell apoptotic process
Species: Homo sapiens
Database: miEAA, miRPathDB GO Biological process mature

microRNAs (1):
- hsa-miR-106a-5p
